dense core granule maturation
Bos taurus, Gene Ontology annotations

Steps required to transform a dense core granule generated at the trans-Golgi network into a fully formed and transmissible dense core granule. Dense core granule maturation proceeds through clathrin-mediated membrane remodeling events and is essential for efficient processing of cargo within dense core granules as well as for removing factors that might otherwise interfere with dense core granule trafficking and exocytosis.

Identifier: GO:1990502
Synonyms: dense core vesicle maturation
Parent terms: is a secretory granule maturation
Aspect: biological process
Evidence codes: IEA electronic annotation

Genes annotated directly (3):
- PTPRN (protein tyrosine phosphatase receptor type N): involved in, IEA
- BAIAP3 (BAI1 associated protein 3): involved in, IEA
- SNX19 (sorting nexin 19): involved in, IEA
